mmu03410 Base excision repair
Mus musculus, miEAA, miRWalk Pathways mature

microRNAs (3):
mmu-miR-30e-5p, mmu-miR-26a-5p, mmu-miR-124-3p
